Gene list: nonallelic
Species: Homo sapiens
Database: Harmonizome dataset GeneRIF Biological Term Annotations
Set type: biological term
Association: gene-biological term associations from literature-supported statements describing functions of genes
Measurement: association by literature curation

Genes (9):
AVPR2, EXT1, F8, RHOXF2, GH1, NF1, LDLR, EXT2, ALDH7A1
